Organism: Mus musculus
Source: miEAA, NPInter precursor

microRNAs (2):
- mmu-mir-23b
- mmu-mir-23a

microRNA set: Gm20522
